Organism: Homo sapiens
Source: Alliance of Genome Resources disease annotations
Evidence codes: IAGP association of genotype and phenotype

Associated genes (1):
- DGAT1 (diacylglycerol O-acyltransferase 1): implicated, IAGP

Disease: congenital diarrhea 7 with exudative enteropathy
A congenital diarrhea characterized by early-onset nonbloody watery diarrhea and unresponsiveness to soy-based or elemental formulas that has material basis in homozygous or compound heterozygous mutation in the DGAT1 gene on chromosome 8q24.
Identifier: DOID:0060778
Synonyms: congenital chronic diarrhea with exudative enteropathy; congenital chronic diarrhea with protein-losing enteropathy; congenital chronic diarrhoea with exudative enteropathy; congenital chronic diarrhoea with protein-losing enteropathy; congenital diarrhoea 7 with exudative enteropathy; DIAR7
Parent terms: is a autosomal recessive disease; is a congenital diarrhea; is a Infantile Diarrhea
